Gene list: ameboidal-type cell migration
Species: Homo sapiens
Database: Harmonizome dataset GO Biological Process Annotations
Description: Cell migration that is accomplished by extension and retraction of a pseudopodium. (Gene Ontology, GO_0001667)
Link: http://amigo.geneontology.org/amigo/term/GO:0001667
Set type: biological process
Association: gene-biological process associations from curated gene annotations
Measurement: association by literature curation

Genes (129):
- ITGB2 (integrin subunit beta 2)
- PAX6 (paired box 6)
- CORO1B (coronin 1B)
- PRSS3 (serine protease 3)
- PIP5K1A (phosphatidylinositol-4-phosphate 5-kinase type 1 alpha)
- PKN3 (protein kinase N3)
- VEGFA (vascular endothelial growth factor A)
- PAX3 (paired box 3)
- RAB13 (RAB13, member RAS oncogene family)
- SOX10 (SRY-box transcription factor 10)
- TBXT (T-box transcription factor T)
- EFNB1 (ephrin B1)
- EPB41L5 (erythrocyte membrane protein band 4.1 like 5)
- SEMA3A (semaphorin 3A)
- NANOS1 (nanos C2HC-type zinc finger 1)
- SLIT2 (slit guidance ligand 2)
- EDN3 (endothelin 3)
- SCG2 (secretogranin II)
- NODAL (nodal growth differentiation factor)
- EGR3 (early growth response 3)
- S100A2 (S100 calcium binding protein A2)
- GIPC1 (GIPC PDZ domain containing family member 1)
- HIF1A (hypoxia inducible factor 1 subunit alpha)
- NRTN (neurturin)
- KDR (kinase insert domain receptor)
- FGF10 (fibroblast growth factor 10)
- PTK2B (protein tyrosine kinase 2 beta)
- PLXND1 (plexin D1)
- PTK2 (protein tyrosine kinase 2)
- TBX1 (T-box transcription factor 1)
- EDNRB (endothelin receptor type B)
- CRIPTO (cripto, EGF-CFC family member)
- DPP4 (dipeptidyl peptidase 4)
- FGF2 (fibroblast growth factor 2)
- FAP (fibroblast activation protein alpha)
- TGFBR1 (transforming growth factor beta receptor 1)
- HTR2B (5-hydroxytryptamine receptor 2B)
- LRP6 (LDL receptor related protein 6)
- PRKX (protein kinase cAMP-dependent X-linked catalytic subunit)
- WASF2 (WASP family member 2)
- ANLN (anillin, actin binding protein)
- WDPCP (WD repeat containing planar cell polarity effector)
- PPARD (peroxisome proliferator activated receptor delta)
- APOA1 (apolipoprotein A1)
- MESP2 (mesoderm posterior bHLH transcription factor 2)
- CER1 (cerberus 1, DAN family BMP antagonist)
- KRT16 (keratin 16)
- SOX17 (SRY-box transcription factor 17)
- NRP1 (neuropilin 1)
- FERMT1 (FERM domain containing kindlin 1)
- TMEM201 (transmembrane protein 201)
- SOX8 (SRY-box transcription factor 8)
- RIC8A (RIC8 guanine nucleotide exchange factor A)
- ITGB1 (integrin subunit beta 1)
- ILK (integrin linked kinase)
- FAT2 (FAT atypical cadherin 2)
- EFNB2 (ephrin B2)
- PHOX2B (paired like homeobox 2B)
- ARID5B (AT-rich interaction domain 5B)
- SHH (sonic hedgehog signaling molecule)
- ARSB (arylsulfatase B)
- SEMA3C (semaphorin 3C)
- SYNE2 (spectrin repeat containing nuclear envelope protein 2)
- EMP2 (epithelial membrane protein 2)
- AMOT (angiomotin)
- CXCL12 (C-X-C motif chemokine ligand 12)
- ISL1 (ISL LIM homeobox 1)
- GREM1 (gremlin 1, DAN family BMP antagonist)
- CENPV (centromere protein V)
- GDNF (glial cell derived neurotrophic factor)
- PAXIP1 (PAX interacting protein 1)
- S100P (S100 calcium binding protein P)
- NCKAP1 (NCK associated protein 1)
- TWIST1 (twist family bHLH transcription factor 1)
- PLEKHG5 (pleckstrin homology and RhoGEF domain containing G5)
- GBX2 (gastrulation brain homeobox 2)
- MIXL1 (Mix paired-like homeobox)
- SEMA3F (semaphorin 3F)
- LEF1 (lymphoid enhancer binding factor 1)
- ADGRA2 (adhesion G protein-coupled receptor A2)
- SCARB1 (scavenger receptor class B member 1)
- LOXL2 (lysyl oxidase like 2)
- CXCL13 (C-X-C motif chemokine ligand 13)
- OVOL2 (ovo like zinc finger 2)
- MEGF8 (multiple EGF like domains 8)
- KITLG (KIT ligand)
- LEMD3 (LEM domain containing 3)
- PTEN (phosphatase and tensin homolog)
- GPX1 (glutathione peroxidase 1)
- ZFAND5 (zinc finger AN1-type containing 5)
- MYH9 (myosin heavy chain 9)
- LAMA5 (laminin subunit alpha 5)
- ROBO1 (roundabout guidance receptor 1)
- LRP5 (LDL receptor related protein 5)
- GPLD1 (glycosylphosphatidylinositol specific phospholipase D1)
- ACVR1 (activin A receptor type 1)
- PTP4A3 (protein tyrosine phosphatase 4A3)
- NOS3 (nitric oxide synthase 3)
- HAND2 (heart and neural crest derivatives expressed 2)
- STAT1 (signal transducer and activator of transcription 1)
- SOX18 (SRY-box transcription factor 18)
- CAP1 (cyclase associated actin cytoskeleton regulatory protein 1)
- NR4A1 (nuclear receptor subfamily 4 group A member 1)
- ZEB2 (zinc finger E-box binding homeobox 2)
- ERBB4 (erb-b2 receptor tyrosine kinase 4)
- RET (ret proto-oncogene)
- TNS1 (tensin 1)
- SGPL1 (sphingosine-1-phosphate lyase 1)
- MESP1 (mesoderm posterior bHLH transcription factor 1)
- PKN1 (protein kinase N1)
- WNT5A (Wnt family member 5A)
- SMO (smoothened, frizzled class receptor)
- SRF (serum response factor)
- EPHB4 (EPH receptor B4)
- KIT (KIT proto-oncogene, receptor tyrosine kinase)
- FGF8 (fibroblast growth factor 8)
- CYP1B1 (cytochrome P450 family 1 subfamily B member 1)
- FGF19 (fibroblast growth factor 19)
- PIK3CA (phosphatidylinositol-4,5-bisphosphate 3-kinase catalytic subunit alpha)
- ID1 (inhibitor of DNA binding 1)
- PITX2 (paired like homeodomain 2)
- CDH13 (cadherin 13)
- PKN2 (protein kinase N2)
- LTB4R2 (leukotriene B4 receptor 2)
- CFL1 (cofilin 1)
- PHACTR4 (phosphatase and actin regulator 4)
- KRT2 (keratin 2)
- CXCR4 (C-X-C motif chemokine receptor 4)
- PAFAH1B1 (platelet activating factor acetylhydrolase 1b regulatory subunit 1)
